Gene set: t61-colon_male_4w
Species: Rattus norvegicus (genes given as human orthologs)
Database: Harmonizome dataset MoTrPAC Rat Endurance Exercise Training
Description: rat tissue sample identified by [tissue]_[sex]_[age in weeks] (Molecular Transducers of Physical Activity Consortium)
Set type: tissue sample
Association: gene-tissue sample association by differential expression of gene across tissue samples
Measurement: gene expression by RNA-seq

High expression (99):
- RPL39L (ribosomal protein L39 like)
- SYNE4 (spectrin repeat containing nuclear envelope family member 4)
- CPA2 (carboxypeptidase A2)
- PSMB10 (proteasome 20S subunit beta 10)
- CEL (carboxyl ester lipase)
- ZSCAN12 (zinc finger and SCAN domain containing 12)
- LRRC27 (leucine rich repeat containing 27)
- MRGPRX3 (MAS related GPR family member X3)
- ATP6V1E2 (ATPase H+ transporting V1 subunit E2)
- PNOC (prepronociceptin)
- RNF182 (ring finger protein 182)
- CTRC (chymotrypsin C)
- PHYHIPL (phytanoyl-CoA 2-hydroxylase interacting protein like)
- SLC16A4 (solute carrier family 16 member 4)
- MTHFD1 (methylenetetrahydrofolate dehydrogenase, cyclohydrolase and formyltetrahydrofolate synthetase 1)
- ADAMTSL2 (ADAMTS like 2)
- RPA2 (replication protein A2)
- GPR156 (G protein-coupled receptor 156)
- SPATA24 (spermatogenesis associated 24)
- PPP4R4 (protein phosphatase 4 regulatory subunit 4)
- ASIC2 (acid sensing ion channel subunit 2)
- SCN8A (sodium voltage-gated channel alpha subunit 8)
- CATSPER2 (cation channel sperm associated 2)
- TMEM68 (transmembrane protein 68)
- KNDC1 (kinase non-catalytic C-lobe domain containing 1)
- KRR1 (KRR1 small subunit processome component)
- PRKN (parkin RBR E3 ubiquitin protein ligase)
- LARP7 (La ribonucleoprotein 7, transcriptional regulator)
- CEP126 (centrosomal protein 126)
- PRXL2C (peroxiredoxin like 2C)
- LANCL2 (LanC like glutathione S-transferase 2)
- KRT2 (keratin 2)
- SPAG7 (sperm associated antigen 7)
- EIF1AD (eukaryotic translation initiation factor 1A domain containing)
- INTS13 (integrator complex subunit 13)
- RNF227 (ring finger protein 227)
- CPA1 (carboxypeptidase A1)
- FDX2 (ferredoxin 2)
- SCFD2 (sec1 family domain containing 2)
- AAAS (aladin WD repeat nucleoporin)
- BOP1 (BOP1 ribosomal biogenesis factor)
- DLX1 (distal-less homeobox 1)
- FAM161A (FAM161 centrosomal protein A)
- NEXMIF (neurite extension and migration factor)
- LRP2 (LDL receptor related protein 2)
- HOXA3 (homeobox A3)
- HYOU1 (hypoxia up-regulated 1)
- LSG1 (large 60S subunit nuclear export GTPase 1)
- MRPL49 (mitochondrial ribosomal protein L49)
- RBX1 (ring-box 1)
- POLR3B (RNA polymerase III subunit B)
- VTA1 (vesicle trafficking 1)
- DCAF13 (DDB1 and CUL4 associated factor 13)
- OLR1 (oxidized low density lipoprotein receptor 1)
- DMBT1 (deleted in malignant brain tumors 1)
- PDIA6 (protein disulfide isomerase family A member 6)
- SRFBP1 (serum response factor binding protein 1)
- SLC25A26 (solute carrier family 25 member 26)
- THOC1 (THO complex subunit 1)
- ING3 (inhibitor of growth family member 3)
- HSPA5 (heat shock protein family A (Hsp70) member 5)
- ASB14 (ankyrin repeat and SOCS box containing 14)
- CAMTA1 (calmodulin binding transcription activator 1)
- PLA2G2A (phospholipase A2 group IIA)
- SMARCB1 (SWI/SNF related BAF chromatin remodeling complex subunit B1)
- PHYHIP (phytanoyl-CoA 2-hydroxylase interacting protein)
- MTFR2 (mitochondrial fission regulator 2)
- GAL3ST3 (galactose-3-O-sulfotransferase 3)
- RPS6 (ribosomal protein S6)
- SF3A3 (splicing factor 3a subunit 3)
- NDUFAF2 (NADH:ubiquinone oxidoreductase complex assembly factor 2)
- FBXL2 (F-box and leucine rich repeat protein 2)
- RNASEH2B (ribonuclease H2 subunit B)
- PHC1 (polyhomeotic homolog 1)
- WNK3 (WNK lysine deficient protein kinase 3)
- LSM3 (LSM3 homolog, U6 small nuclear RNA and mRNA degradation associated)
- QTMAN (queuosine-tRNA mannosyltransferase)
- PPIA (peptidylprolyl isomerase A)
- PLPPR4 (phospholipid phosphatase related 4)
- CCT3 (chaperonin containing TCP1 subunit 3)
- SH3GL3 (SH3 domain containing GRB2 like 3, endophilin A3)
- BCDIN3D (BCDIN3 domain containing RNA methyltransferase)
- HPS3 (HPS3 biogenesis of lysosomal organelles complex 2 subunit 1)
- CENPN (centromere protein N)
- FSIP1 (fibrous sheath interacting protein 1)
- SUGP2 (SURP and G-patch domain containing 2)
- IFT88 (intraflagellar transport 88)
- FSTL4 (follistatin like 4)
- TMED1 (transmembrane p24 trafficking protein 1)
- NWD1 (NACHT and WD repeat domain containing 1)
- HNRNPU (heterogeneous nuclear ribonucleoprotein U)
- GTF2H3 (general transcription factor IIH subunit 3)
- INTS3 (integrator complex subunit 3)
- HKDC1 (hexokinase domain containing 1)
- IFT52 (intraflagellar transport 52)
- MORN3 (MORN repeat containing 3)
- HNRNPM (heterogeneous nuclear ribonucleoprotein M)
- WIF1 (Wnt inhibitory factor 1)
- THG1L (tRNA-histidine guanylyltransferase 1 like)

Low expression (48):
- NSUN7 (NOP2/Sun RNA methyltransferase family member 7)
- DPYSL4 (dihydropyrimidinase like 4)
- CXCL17 (C-X-C motif chemokine ligand 17)
- DBH (dopamine beta-hydroxylase)
- HOXB6 (homeobox B6)
- SPATA1 (spermatogenesis associated 1)
- TRPM8 (transient receptor potential cation channel subfamily M member 8)
- S1PR5 (sphingosine-1-phosphate receptor 5)
- CAMKV (CaM kinase like vesicle associated)
- ZCWPW2 (zinc finger CW-type and PWWP domain containing 2)
- STXBP2 (syntaxin binding protein 2)
- EPOP (elongin BC and polycomb repressive complex 2 associated protein)
- NAV3 (neuron navigator 3)
- DNAAF3 (dynein axonemal assembly factor 3)
- FN3K (fructosamine 3 kinase)
- SPACA6 (sperm acrosome associated 6)
- NRN1 (neuritin 1)
- PCSK4 (proprotein convertase subtilisin/kexin type 4)
- USH2A (usherin)
- MAK (male germ cell associated kinase)
- SPATA9 (spermatogenesis associated 9)
- TGM7 (transglutaminase 7)
- ADNP2 (ADNP homeobox 2)
- HOXB7 (homeobox B7)
- XKR4 (XK related 4)
- RASL10B (RAS like family 10 member B)
- TCP11 (t-complex 11)
- RFX8 (regulatory factor X8)
- GPR151 (G protein-coupled receptor 151)
- FAM221A (family with sequence similarity 221 member A)
- HS3ST6 (heparan sulfate-glucosamine 3-sulfotransferase 6)
- WDR31 (WD repeat domain 31)
- SLC22A5 (solute carrier family 22 member 5)
- GNG11 (G protein subunit gamma 11)
- NUPR2 (nuclear protein 2, transcriptional regulator)
- IGFALS (insulin like growth factor binding protein acid labile subunit)
- REM2 (RRAD and GEM like GTPase 2)
- HDAC5 (histone deacetylase 5)
- SLC6A15 (solute carrier family 6 member 15)
- ZMYND12 (zinc finger MYND-type containing 12)
- EVA1B (eva-1 homolog B)
- APH1B (aph-1B gamma-secretase subunit)
- FGF22 (fibroblast growth factor 22)
- RILPL2 (Rab interacting lysosomal protein like 2)
- FAM110B (family with sequence similarity 110 member B)
- TLCD4 (TLC domain containing 4)
- NOL3 (nucleolar protein 3)
- LRTOMT (leucine rich transmembrane and O-methyltransferase domain containing)
